Cornelia de Lange syndrome 5
Rattus norvegicus, Rat Genome Database disease ontology annotations

A Cornelia de Lange syndrome that has material basis in by mutation in the HDAC8 gene on chromosome Xq13.

Identifier: DOID:0080509
Synonyms: CDLS5; HDAC8-RELATED CONDITION
Parent terms: is a X-linked dominant disease; is a Cornelia de Lange syndrome
Evidence codes: ISO sequence orthology; ISS sequence or structural similarity

Genes annotated directly (1):
- Hdac8 (histone deacetylase 8): ISO from OMIM; ISO from ClinVar PMID:16199547; ISO PMID:22889856; 2 more
